Organism: Danio rerio
Source: Alliance of Genome Resources curated wild-type expression
Aspect: zebrafish anatomy

Genes expressed here (31):
- il17rd (interleukin 17 receptor D): (Blastula:Sphere, RNA in situ); (Blastula:Dome, RNA in situ); 1 more
- fgf17 (fibroblast growth factor 17): (Blastula:Dome, RNA in situ); (Blastula:30%-epiboly, RNA in situ); 1 more
- rbp7a (retinol binding protein 7a, cellular): (Blastula:Sphere, RNA in situ) PMID:26618989
- spns2 (SPNS lysolipid transporter 2, sphingosine-1-phosphate): (Blastula:Dome, RNA in situ) PMID:19074308
- fgf3 (fibroblast growth factor 3): (Blastula:Sphere, RNA in situ) PMID:16873584
- tbxta (T-box transcription factor Ta): (Blastula:Sphere, RNA in situ); (Blastula:Dome, RNA in situ) PMID:17703193; 4 more
- dact2 (dishevelled binding antagonist of beta catenin 2): (Blastula:Dome, RNA in situ) PMID:15765513
- foxa3 (forkhead box A3): (Blastula:Sphere, RNA in situ) PMID:16364286
- gata5 (GATA binding protein 5): (Blastula:Dome, RNA in situ) PMID:10580005
- gsc (goosecoid): (Blastula:Dome, RNA in situ) PMID:17703193; (Blastula:Dome, RNA in situ); 5 more
- axin2 (axin 2 (conductin, axil)): (Blastula:Sphere, RNA in situ); (Blastula:30%-epiboly, RNA in situ); 1 more
- mttp (microsomal triglyceride transfer protein): (Blastula:Sphere, RNA in situ) PMID:15614773
- lft1 (lefty1): (Blastula:Dome, RNA in situ); (Blastula:30%-epiboly, RNA in situ); 1 more
- eomesa (eomesodermin homolog a): (Blastula:High, RNA in situ) PMID:16198294
- wnt11f2 (wnt 11, family member 2): (Blastula:Sphere, RNA in situ); (Blastula:Dome, RNA in situ); 1 more
- chrd (chordin): (Blastula:Sphere, RNA in situ) PMID:16154557; (Blastula:Sphere, RNA in situ) PMID:10704853
- ndr1 (nodal-related 1): (Blastula:Dome, RNA in situ) PMID:9698446; (Blastula:Sphere, RNA in situ) PMID:10704853
- cdx1b (caudal type homeobox 1 b): (Blastula:256-cell, RNA in situ) PMID:18234726
- spry4 (sprouty homolog 4 (Drosophila)): (Blastula:30%-epiboly, RNA in situ); (Blastula:Dome, RNA in situ); 1 more
- mixl1 (Mix paired-like homeobox): (Blastula:Dome, RNA in situ) PMID:10545242; (Blastula:Sphere, RNA in situ) PMID:12397099
- lfng (LFNG O-fucosylpeptide 3-beta-N-acetylglucosaminyltransferase): (Blastula:Dome, RNA in situ) PMID:14518000
- sebox (SEBOX homeobox): (Blastula:Sphere, RNA in situ) PMID:12397099; (Blastula:Dome, RNA in situ) PMID:12397099
- fgf8a (fibroblast growth factor 8a): (Blastula:Sphere, RNA in situ) PMID:16873584; (Blastula:Sphere, RNA in situ); 2 more
- lft2 (lefty2): (Blastula:Sphere, RNA in situ); (Blastula:Dome, RNA in situ); 1 more
- acvr1ba (activin A receptor type 1Ba): (Blastula:Dome, RNA in situ) PMID:9012495
- foxb1a (forkhead box B1a): (Blastula:30%-epiboly, RNA in situ); (Blastula:Sphere, RNA in situ); 1 more
- rasgef1ba (RasGEF domain family, member 1Ba): (Blastula:Dome, RNA in situ) PMID:17239665
- ndr2 (nodal-related 2): (Blastula:Dome, RNA in situ) PMID:9698446
- mxtx2 (mix-type homeobox gene 2): (Blastula:Sphere, RNA in situ) PMID:15765511
- dharma (dharma): (Blastula:Sphere, RNA in situ) PMID:10704853; (Blastula:Sphere, RNA in situ) PMID:16873584; 2 more
- snai1a (snail family zinc finger 1a): (Blastula:Sphere, RNA in situ); (Blastula:Dome, RNA in situ) PMID:8306877; 3 more

Structure: marginal blastomere
Cells (incompletely cleaved before the YSL forms), located at the surface just at the rim of the blastodisc, external to the deep blastomeres.
Identifier: ZFA:0000541
Synonyms: marginal blastomeres
Parent terms: is a blastomere
